# recombinational repair (GO:0000725)

Organism: Caenorhabditis elegans
Source: WormEnrichr library Coexpression Predicted GO Biological Process 2018
Set type: genes predicted for the term from their co-expression with genes already linked to it

Genes (142):
rga-3 rnp-8 C17G10.1 plk-2 met-2 pgap-1 tbcd-1 tim-1 gon-14 immt-2 daf-18 cyb-2.2 gld-3 let-99 pold-1 nasp-2 hop-1 inx-14 such-1 nfx-1 atx-3 sun-1 sep-1 rod-1 xpf-1
npp-15 zipt-7.1 cku-70 ima-2 ifet-1 nop-1 snpc-1.2 cpb-3 usp-46 him-17 clk-2 cye-1 isw-1 glp-1 ani-2 mut-7 orc-1 him-3 nos-1 F25G6.9 zyg-11 npp-14 K12D12.5 rrf-3 pash-1
polq-1 ari-1.4 samp-1 mex-5 fan-1 htp-3 smgl-2 him-18 apc-1 wee-1.3 nmy-2 pole-1 exo-3 ints-2 gon-4 T16G12.6 cep-1 zif-1 aap-1 hcp-4 abi-1 rad-50 klp-19 npp-10 puf-8
ufd-3 hira-1 mre-11 mes-4 sin-3 hrde-1 F52B5.2 mex-6 mans-4 tbc-2 zwl-1 usip-1 zyg-9 scc-1 smc-4 lex-1 spd-2 ego-1 drsh-1 F52C6.3 rtel-1 polh-1 natc-1 rad-51 eri-1
spd-5 cdc-25.1 czw-1 glh-2 ZK973.1 cec-10 fem-3 hsr-9 rcor-1 marc-3 chl-1 ulp-1 T12C9.7 wrn-1 swah-1 dna-2 tdpt-1 puf-5 inx-22 msh-6 slx-1 hcp-2 msh-2 nish-1 exo-1
coh-4 ztf-8 hpr-17 gla-3 spn-4 drp-1 ima-1 F56D2.2 ntl-2.2 msh-5 aka-1 cas-2 him-1 sqv-5 usp28 rde-3 plk-1
